positive regulation of endodeoxyribonuclease activity
Homo sapiens, Gene Ontology annotations

Any process that activates or increases the frequency, rate or extent of endodeoxyribonuclease activity, the hydrolysis of ester linkages within deoxyribonucleic acid by creating internal breaks.

Identifier: GO:0032079
Synonyms: up regulation of endodeoxyribonuclease activity; up-regulation of endodeoxyribonuclease activity; upregulation of endodeoxyribonuclease activity
Parent terms: is a regulation of endodeoxyribonuclease activity; is a positive regulation of deoxyribonuclease activity
Aspect: biological process
Evidence codes: IDA direct assay

Genes annotated directly (1):
- AKT1 (AKT serine/threonine kinase 1): involved in, IDA (has input RPS3) PMID:20605787
